positive regulation of glial cell migration (GO:1903977)
Mus musculus, miEAA, GO Annotations indirect mature

microRNAs (13):
mmu-miR-10a-5p, mmu-miR-10b-5p, mmu-miR-149-5p, mmu-miR-1953, mmu-miR-298-5p, mmu-miR-3057-3p, mmu-miR-3082-5p, mmu-miR-3090-3p, mmu-miR-3100-5p, mmu-miR-384-3p, mmu-miR-425-5p, mmu-miR-450b-3p, mmu-miR-5113
